Mucosa-associated invariant T (MAIT) cell, Nasal mucosa
Homo sapiens, CellMarker 2.0

Cell Ontology: CL:0000940
Papers: Innate and adaptive nasal mucosal immune responses following experimental human pneumococcal colonization. The Journal of clinical investigation 2019 (PMID 31361601)
Tissue: Nasal mucosa
Condition: normal

Marker genes (1):
- KLRB1 (killer cell lectin like receptor B1): reported as CD161; experiment (PMID 31361601)
